5-amino-6-(5-phosphoribitylamino)uracil phosphatase activity
Arabidopsis thaliana, Gene Ontology annotations

Catalysis of the reaction: 5-amino-6-(5-phospho-D-ribitylamino)uracil + H2O = 5-amino-6-(D-ribitylamino)uracil + phosphate.

Identifier: GO:0043726
Synonyms: pyrimidine phosphatase activity
Parent terms: is a phosphatase activity
Aspect: molecular function
Evidence codes: EXP inferred from experiment; IEA electronic annotation

Genes annotated directly (3):
- AT4G11570 (Haloacid dehalogenase-like hydrolase (HAD) superfamily protein): enables, EXP PMID:27490826; IEA
- FHY1: enables, EXP PMID:24123841; EXP PMID:27490826; IEA
- GPP1 (glycerol-3-phosphatase 1): enables, EXP PMID:27490826; IEA
